Organism: Homo sapiens
Source: Harmonizome dataset DisGeNET Gene-Disease Associations
Set type: disease
Association: gene-disease associations curated from genetic association studies
Measurement: genetic association by data aggregation from genome-wide association and other genetic association studies

Genes (67):
OTOA, GCNA, UBB, IL27, SCO2, ATP7B, MYDGF, ADRA1D, CELA1, PRTN3, IL10, FEV, EYS, VWF, SERPING1, AMELX, HFE, TGM5, ELANE, CHRNA3, CFTR, DBP, TNF, GC, SMS,
KLF9, MAN1B1, ATF6, A2M, UGGT1, TERT, GSTP1, SERPINA3, NPC1, MPO, MSC, AMFR, TGFB1, ACADVL, MVK, TWIST1, ELN, IREB2, BPI, ACAD8, SELENOS, HERPUD1, SVIP, PIM1, MMP12,
SERPINA5, KLF10, TFEB, IDO1, DNAJB11, SERPINA1, HADHA, PROP1, CAT, TMBIM4, MYO15A, HAMP, CRP, IL17D, SFXN1, CYP21A2, ACE

Set: Alpha 1-Antitrypsin Deficiency
A plasma protein metabolism disease that has_material_basis_in defective production of the protease inhibitor alpha 1-antitrypsin (A1AT), leading to decreased A1AT activity in the blood and lungs, and deposition of excessive abnormal A1AT protein in liver cells. (Human Disease Ontology, DOID_13372)
Link: https://www.disgenet.org/browser/0/1/0/C0221757
